Organism: Homo sapiens
Source: ChEA3, ARCHS4 co-expression library
Content: the 300 genes whose expression follows the factor's most closely across public RNA-seq samples

Co-expressed genes (300):
KMT2A, AKAP9, BOD1L1, RBM25, YLPM1, PRRC2C, RPAP2, QSER1, KIAA1328, POGZ, KMT2C, SMARCC1, BDP1, SMG1, EP300, CCDC88A, ARID1A, SETD5, BAZ2B, PHIP, MIPOL1, RSF1, ALMS1, GOLGB1, TPR,
ARID1B, TNRC6B, NSD1, MACF1, INTU, OAZ1, NIPBL, UBN2, CFL1, SYNE2, COPE, UBR5, RBBP6, SFPQ, NKTR, MYDGF, MGA, CECR2, ANKRD36, DICER1, SFT2D2, ASTN2, RIF1, PCM1, TAOK1,
ADAMTSL3, PSIP1, EIF4G3, SPEN, MDN1, USP34, RAB5C, ZC3H13, CHD7, CHD6, CHD9, LMAN2, ANKRD17, ANKRD11, RHOC, SRRM1, SDF4, POU2F1, FSIP2, PRR14L, MAB21L3, PFN1, AUTS2, SHPRH, FRK,
NAPA, RNH1, ATXN3, ARF1, ATRX, TAGLN2, CREBBP, ZNF532, ATP9B, NASP, ZNF608, ZNF609, TSPO, WNK1, CEP290, GATAD2B, ZMYM4, STRBP, TTC3, ARF5, GOLGA4, TRIM33, JARID2, MED13, PBX1,
NEDD4, RER1, NUCB1, BIRC6, ZBTB37, SLTM, CBX5, ASH1L, LUC7L3, JMJD1C, SMG1P1, ELOVL1, CLIC1, TCERG1, ACVR2B, VPS13B, HELLS, HUWE1, TERF1, SEMA6A, TWF2, EMP3, BCAP31, SALL2, MSI2,
CCDC14, SETD2, BCLAF1, GUK1, TRBV12-1, SREK1, NBEA, MYO9A, FAM228B, GPX4, BRWD3, TMBIM1, TMED9, CAPZB, ZMYND8, KAT6B, RAB1B, TRIM71, AFF2, PPIB, CHCHD2, ANKRD26, ARPC1B, PRELID1, POLR2J3,
ZNF445, BAZ1B, DDX6, SURF4, U2SURP, ADRM1, BLTP1, ADNP, CYBA, PEAK1, SON, BRWD1, EIF3A, AP2S1, ABI2, MLLT10, PPIG, DRAP1, RPN1, ARFGEF1, PPP4C, MVP, MGAT1, TET1, MYH10,
MYCBP2, TUT4, CYC1, MDM4, NEK1, MAP1B, WDFY3, CIB1, BLOC1S6, PIK3C2A, HELZ, MAGI1, HNRNPU, KNOP1, CDK12, UTRN, HECTD4, ARPC4, PPP1CA, AGO3, ANXA11, PRDX5, TRIM24, PRR13, WDR1,
RAD50, ODF2L, S100A11, CEP95, AFDN, AURKAIP1, REV3L, NR1H2, NF1, GPATCH2L, MED13L, KANSL1, ATAD5, TLK2, ZIC2, ZNF37A, ARID2, DST, MYEF2, CLASP1, LRRC37A4P, RBM42, ARL6IP4, AASS, MBD5,
RBM28, PNISR, PPP1R12A, SEC61A1, PBRM1, MYSM1, KAT6A, NLGN4X, TNFRSF1A, N4BP2L2, L1TD1, SOX2, GSTO1, ADD2, LCOR, SNRPB, RFX7, DDX46, PAXBP1, GNB2, HEXB, DNMT3A, USP9X, USP44, N4BP2,
ERC1, ENAH, TIGD1, DZIP1, ZNF292, USF3, MEX3A, CCDC144BP, ZNF431, GJC1, CORO1B, FRYL, OGA, BSG, EIF6, RBM26, IGF2BP1, CCAR1, GRN, CLTB, JTB, CCDC144A, JOSD2, TAF1, LRRN1,
TANC2, CENPF, PHC1, MLF2, TJP1, KIAA1549, USP49, SMC6, EIF5B, RALGAPA1, NDUFV1, MYL12A, NFAT5, HERC1, GDF11, RALY, THOC2, RB1CC1, KIF21A, MTRNR2L1, DAP, APC, AP2M1, ANKRD18CP, KDM5A

Transcription factor: BPTF (bromodomain PHD finger transcription factor)
